Organism: Canis lupus familiaris
Source: Gene Ontology annotations
Aspect: biological process
Evidence codes: IBA biological aspect of ancestor; IEA electronic annotation

Genes annotated directly: involved in, IEA (5):
- GALR3 (galanin receptor 3)
- ANXA1 (annexin A1)
- OR10J5 (olfactory receptor 10J5)
- CHRM2 (cholinergic receptor muscarinic 2)
- DRD1 (dopamine receptor D1)

Genes annotated directly: involved in, IBA; IEA (12):
- CHRM1 (cholinergic receptor muscarinic 1)
- CHRM3 (cholinergic receptor muscarinic 3)
- CHRM4 (cholinergic receptor muscarinic 4)
- CHRM5 (cholinergic receptor muscarinic 5)
- HRH1 (histamine receptor H1)
- HRH2 (histamine receptor H2)
- HRH3 (histamine receptor H3)
- HRH4 (histamine receptor H4)
- HTR2A (5-hydroxytryptamine receptor 2A)
- HTR2B (5-hydroxytryptamine receptor 2B)
- HTR2C (5-hydroxytryptamine receptor 2C)
- HTR6 (5-hydroxytryptamine receptor 6)

Genes annotated directly: involved in, IBA (10):
- HTR1B (5-hydroxytryptamine receptor 1B)
- HTR7 (5-hydroxytryptamine receptor 7)
- LOC106560021 (5-hydroxytryptamine receptor 5B-like)
- ADRB3 (adrenoceptor beta 3)
- A0A8I3NAA7
- HTR1A (5-hydroxytryptamine receptor 1A)
- HTR5A (5-hydroxytryptamine receptor 5A)
- HTR1D (5-hydroxytryptamine receptor 1D)
- HTR1F (5-hydroxytryptamine receptor 1F)
- HTR1E (5-hydroxytryptamine receptor 1E)

GO term: G protein-coupled receptor signaling pathway, coupled to cyclic nucleotide second messenger
A G protein-coupled receptor signaling pathway in which the signal is transmitted via the activation or inhibition of a nucleotide cyclase activity and a subsequent change in the concentration of a cyclic nucleotide.
Identifier: GO:0007187
Synonyms: G protein signaling, coupled to cyclic nucleotide second messenger; G protein signalling, coupled to cyclic nucleotide second messenger; G-protein coupled receptor signaling pathway, coupled to cyclic nucleotide second messenger; G-protein signaling, coupled to cyclic nucleotide second messenger; G-protein signalling, coupled to cyclic nucleotide second messenger; GPCR signaling pathway via cyclic nucleotide second messenger
Parent terms: is a G protein-coupled receptor signaling pathway
